# spindle pole

Organism: Homo sapiens
Source: Gene Ontology annotations
Aspect: cellular component
Evidence codes: IBA biological aspect of ancestor; IDA direct assay; IEA electronic annotation; IMP mutant phenotype; IPI physical interaction; ISS sequence or structural similarity; NAS non-traceable author statement

Either of the ends of a spindle, where spindle microtubules are organized; usually contains a microtubule organizing center and accessory molecules, spindle microtubules and astral microtubules.

Genes annotated directly (88):
- AAAS (aladin WD repeat nucleoporin): located in, IDA PMID:26246606; IEA
- ALPK1 (alpha kinase 1): located in, IDA PMID:30967659; IEA
- ANKRD53 (ankyrin repeat domain 53): is active in, IBA | located in, IDA PMID:26820536; IEA
- AUNIP (aurora kinase A and ninein interacting protein): located in, IDA PMID:20596670; IEA
- AURKA (aurora kinase A): is active in, IBA | located in, IEA
- BEX4 (brain expressed X-linked 4): located in, IDA PMID:27512957; IEA
- BIRC6 (baculoviral IAP repeat containing 6): located in, IDA PMID:18329369; IEA
- BOD1 (biorientation of chromosomes in cell division 1): located in, IDA PMID:17938248
- CALM1 (calmodulin 1): located in, IDA PMID:16760425; IEA
- CALM2 (calmodulin 2): located in, IDA PMID:16760425; IEA
- CALM3 (calmodulin 3): located in, IDA PMID:16760425; IEA
- CCNB1 (cyclin B1): located in, IDA PMID:18195732
- CDC25B (cell division cycle 25B): located in, IDA PMID:15908796; IEA
- CDC6 (cell division cycle 6): located in, IDA PMID:21041660
- CDK5RAP2 (CDK5 regulatory subunit associated protein 2): located in, IDA PMID:17959831; IDA PMID:19282672
- CENPF (centromere protein F): is active in, IBA | located in, IDA PMID:7542657
- CEP128 (centrosomal protein 128): is active in, IBA | located in, IDA PMID:21399614; IEA
- CEP19 (centrosomal protein 19): is active in, IBA | located in, IDA PMID:21399614; IEA
- CEP44 (centrosomal protein 44): is active in, IBA | located in, IDA PMID:21399614; IEA
- CEP63 (centrosomal protein 63): is active in, IBA | located in, ISS
- CEP85 (centrosomal protein 85): located in, IDA PMID:21399614; IEA
- CEP89 (centrosomal protein 89): located in, IDA PMID:21399614; IEA
- CEP95 (centrosomal protein 95): is active in, IBA | located in, IDA PMID:21399614; IEA
- CETN1 (centrin 1): located in, IDA PMID:8175926
- CFAP100 (cilia and flagella associated protein 100): located in, IDA PMID:40593606; IEA
- CFAP53 (cilia and flagella associated protein 53): located in, IDA PMID:26538025; IEA
- CKAP5 (cytoskeleton associated protein 5): is active in, IBA | located in, IDA PMID:21646404; IEA
- CSAG1 (chondrosarcoma associated gene 1): located in, IDA PMID:32295846; IEA
- CSPP1 (centrosome and spindle pole associated protein 1): is active in, IBA | located in, IDA PMID:19129481; IEA
- CTDP1 (CTD phosphatase 1): located in, IDA PMID:22692537; IEA
- CUL3 (cullin 3): located in, IDA PMID:23213400; IEA
- DCTN1 (dynactin subunit 1): is active in, IBA | located in, IDA PMID:14718566; IEA
- DDX11 (DEAD/H-box helicase 11): located in, IDA PMID:17105772; IEA
- DIAPH3 (diaphanous related formin 3): is active in, IEA
- DSN1 (DSN1 component of MIS12 kinetochore complex): located in, NAS PMID:21633384
- DYNC1I1 (dynein cytoplasmic 1 intermediate chain 1): located in, IDA PMID:19229290; IEA
- DYNC1LI1 (dynein cytoplasmic 1 light intermediate chain 1): located in, IDA PMID:19229290; IEA
- DYNC2I1 (dynein 2 intermediate chain 1): colocalizes with, IDA PMID:25830415; IBA
- DYNLT2B (dynein light chain Tctex-type 2B): colocalizes with, IDA PMID:25830415
- EFHC1 (EF-hand domain containing 1): located in, IDA PMID:28370826; IEA
- FAM110A (family with sequence similarity 110 member A): located in, IDA PMID:34080749; IEA
- FBF1 (Fas binding factor 1): located in, IDA PMID:21399614; IEA
- GNAI1 (G protein subunit alpha i1): located in, IPI PMID:15537540
- GPSM2 (G protein signaling modulator 2): located in, IPI PMID:15537540; IEA
- IKBKG (inhibitor of nuclear factor kappa B kinase regulatory subunit gamma): located in, IDA PMID:24561039
- KANSL1 (KAT8 regulatory NSL complex subunit 1): located in, IDA PMID:26243146; IEA
- KANSL3 (KAT8 regulatory NSL complex subunit 3): located in, IDA PMID:26243146; IEA
- KATNA1 (katanin catalytic subunit A1): located in, IDA PMID:10751153; IDA PMID:19261606; IEA
- KATNAL1 (katanin catalytic subunit A1 like 1): located in, IDA PMID:26929214; IEA
- KATNAL2 (katanin catalytic subunit A1 like 2): located in, IDA PMID:26929214; IEA
- KATNB1 (katanin regulatory subunit B1): located in, IDA PMID:10751153; IDA PMID:26929214; IEA
- KIF11 (kinesin family member 11): colocalizes with, IDA PMID:14718566 | located in, IEA
- KIF15 (kinesin family member 15): located in, ISS
- KIF2A (kinesin family member 2A): colocalizes with, IDA PMID:18411309 | located in, IEA
- KNTC1 (kinetochore associated 1): located in, IDA PMID:11146660
- LATS1 (large tumor suppressor kinase 1): is active in, IBA | located in, IDA PMID:10518011; IEA
- LATS2 (large tumor suppressor kinase 2): is active in, IBA | located in, IDA PMID:12853976; IEA
- MCRS1 (microspherule protein 1): located in, IDA PMID:16547491; IEA
- MIS12 (MIS12 kinetochore complex component): located in, NAS PMID:21633384
- MTCL1 (microtubule crosslinking factor 1): is active in, IBA | located in, IDA PMID:23902687; IDA PMID:33587225; IEA
- NEDD1 (NEDD1 gamma-tubulin ring complex targeting factor): is active in, IBA | located in, IEA
- NIN (ninein): located in, IMP PMID:18331714
- NSL1 (NSL1 component of MIS12 kinetochore complex): located in, NAS PMID:21633384
- NUMA1 (nuclear mitotic apparatus protein 1): located in, IDA PMID:14718566; IPI PMID:15537540; IDA PMID:18331714; IDA PMID:23921553; 1 more
- NUP62 (nucleoporin 62): located in, IDA PMID:24107630; IEA
- PKP4 (plakophilin 4): located in, IDA PMID:17115030
- PLK1 (polo like kinase 1): is active in, IBA | located in, IDA PMID:18331714; IDA PMID:21041660; IEA
- PMF1 (polyamine modulated factor 1): located in, NAS PMID:21633384
- POC1A (POC1 centriolar protein A): located in, IDA PMID:23015594; IEA
- POC1B (POC1 centriolar protein B): located in, IDA PMID:23015594; IEA
- PSRC1 (proline and serine rich coiled-coil 1): colocalizes with, IDA PMID:18411309; IBA | located in, IEA
- RAB11A (RAB11A, member RAS oncogene family): located in, IDA PMID:24561039
- SBDS (SBDS ribosome maturation factor): located in, IDA PMID:18324336; IDA PMID:19759903
- SGO1 (shugoshin 1): located in, IDA PMID:18331714; IEA
- SPAST (spastin): located in, IDA PMID:15269182
- SPDL1 (spindle apparatus coiled-coil protein 1): is active in, IBA | located in, IDA PMID:19468067; IEA
- TACC3 (transforming acidic coiled-coil containing protein 3): is active in, IBA | located in, IEA
- TOPORS (TOP1 binding arginine/serine rich protein, E3 ubiquitin ligase): located in, IDA (existence overlaps mitotic cell cycle) PMID:21159800
- TPT1 (tumor protein, translationally-controlled 1): located in, IDA (existence overlaps mitotic prometaphase) PMID:15162379
- TPX2 (TPX2 microtubule nucleation factor): colocalizes with, IDA PMID:14718566; IBA | located in, IEA
- TTLL13 (tubulin tyrosine ligase like 13): located in, IDA PMID:40593606; IEA
- UMOD (uromodulin): located in, IDA PMID:20172860
- UNC119 (unc-119 lipid binding chaperone): is active in, IBA | located in, IDA PMID:23535298; IEA
- VPS4A (vacuolar protein sorting 4 homolog A): located in, IDA (existence overlaps mitotic interphase; existence overlaps mitotic prophase; existence overlaps metaphase) PMID:20616062; IEA
- VPS4B (vacuolar protein sorting 4 homolog B): located in, IDA (existence overlaps mitotic interphase; existence overlaps mitotic prophase; existence overlaps metaphase) PMID:20616062; IEA
- WDR62 (WD repeat domain 62): is active in, IBA | located in, IDA PMID:20890278; IDA PMID:20890279; IEA
- WDR73 (WD repeat domain 73): colocalizes with, IDA PMID:25466283; IBA | located in, IEA
- ZW10 (zw10 kinetochore protein): located in, IDA PMID:11146660

Genes annotated directly: located in, IEA (63):
ABRAXAS2, ALMS1, ASPM, BCCIP, BRCC3, CDC14A, CDC20, CEP104, CKAP2, CKAP2L, CTNNB1, DCTN4, DNAAF1, ENKD1, FAM110C, FRY, GIT1, HAUS1, HAUS8, HNRNPU, HSF1, IK, IRAG2, KAT5, KATNBL1,
KIF20B, KNSTRN, MAD1L1, MAD2L1, MAP10, MAPKBP1, MAPRE1, NEK2, NEK6, NEK7, NUDCD2, ODF2, PLEKHG6, PPP2CA, PPP2CB, PRC1, RAD21, RAE1, RALBP1, RASSF1, RASSF10, RMDN1, RMDN2, RMDN3, SACK1D,
SPAG5, TBCCD1, TMEM201, TNKS, TOPBP1, TTC28, TUBGCP2, TUBGCP3, TUBGCP4, TUBGCP5, TUBGCP6, UXT, YPEL5

Genes annotated directly: located in, ISS; IEA (4):
- GOLGA2 (golgin A2)
- INPPL1 (inositol polyphosphate phosphatase like 1)
- NEDD9 (neural precursor cell expressed, developmentally down-regulated 9)
- RGS14 (regulator of G protein signaling 14)

Genes annotated directly: is active in, IBA (6):
- TACC1 (transforming acidic coiled-coil containing protein 1)
- PLK5 (polo like kinase 5 (inactive))
- AURKB (aurora kinase B)
- AURKC (aurora kinase C)
- PLK2 (polo like kinase 2)
- PLK3 (polo like kinase 3)

Complexes and other annotated entities (2):
- GNAI1-GPSM2-NUMA1, spindle orientation complex: located in, IPI PMID:15537540
- Kinetochore MIS12 complex: located in, NAS PMID:21633384

Further genes annotated to more specific terms (24):
- ARHGEF7 (Rho guanine nucleotide exchange factor 7)
- CEP250 (centrosomal protein 250)
- CNTRL (centriolin)
- DLGAP5 (DLG associated protein 5)
- EMD (emerin)
- EML1 (EMAP like 1)
- FAM161A (FAM161 centrosomal protein A)
- KASH5 (KASH domain containing 5)
- KLHL21 (kelch like family member 21)
- KLHL22 (kelch like family member 22)
- MISP (mitotic spindle positioning)
- NDE1 (nudE neurodevelopment protein 1)
- NPM1 (nucleophosmin 1)
- NSMCE1 (NSE1 component of SMC5/6 complex)
- NUBP2 (NUBP iron-sulfur cluster assembly factor 2, cytosolic)
- OR2A4 (olfactory receptor family 2 subfamily A member 4)
- SMC1A (structural maintenance of chromosomes 1A)
- SMC3 (structural maintenance of chromosomes 3)
- SMC6 (structural maintenance of chromosomes 6)
- SPOUT1 (SPOUT domain containing methyltransferase 1)
- STAG1 (STAG1 cohesin complex component)
- STAG2 (STAG2 cohesin complex component)
- TUBG1 (tubulin gamma 1)
- UBXN2B (UBX domain protein 2B)

Identifier: GO:0000922
Parent terms: is a cellular anatomical structure; part of spindle
Child terms with annotated genes: polar microtubule (5); spindle pole centrosome (14); meiotic spindle pole (2); mitotic spindle pole (39)
